Organism: Schizosaccharomyces pombe
Source: PomBase single-locus phenotype annotations

Genes whose perturbation gives this phenotype (1):
- hal4 (serine/threonine protein kinase Hal4): hal4delta (deletion, cell growth assay) PMID:16164595

Phenotype: increased plasma membrane potential
A physical cellular phenotype observed in the vegetative growth phase of the life cycle in which the plasma membrane potential, i.e. the electric potential existing across the plasma membrane, is greater than normal.
Identifier: FYPO:0006228
Synonyms: hyperpolarized plasma membrane; increased plasma membrane polarization; increased plasma membrane potential during vegetative growth; plasma membrane hyperpolarization
Parent terms: is a abnormal plasma membrane potential
